MTMR14 (Homo sapiens): relations recorded in curated interaction databases

MTMR14 interacts with A2M (BioGRID) [PMID 28675297]; AASDHPPT (BioGRID) [PMID 27432908]; ACAD8 (BioGRID) [PMID 27432908]; ACOT8 (BioGRID) [PMID 27432908]; ACSL3 (IntAct/BioGRID) [PMID 27880917]; ACSL4 (IntAct/BioGRID) [PMID 25659891, 27880917]; AFM (BioGRID) [PMID 27432908]; AKR7A2 (BioGRID) [PMID 27432908]; APP (BioGRID) [PMID 21832049]; ARHGAP20 (IntAct/BioGRID) [PMID 32203420]; ATE1 (BioGRID) [PMID 28675297]; ATG9A (BioGRID) [PMID 34369648]; ATXN10 (IntAct/BioGRID) [PMID 27880917, 28675297]; BICD2 (BioGRID) [PMID 28718761]; BPIFB1 (BioGRID) [PMID 27432908]; BSPRY (BioGRID) [PMID 28675297]; CARM1 (BioGRID) [PMID 27432908]; CAV2 (IntAct/BioGRID) [PMID 31980649]; CCNF (BioGRID) [PMID 36114006]; CDK4 (BioGRID) [PMID 27432908]; CDKN2C (BioGRID) [PMID 28675297]; CFTR (IntAct) [PMID 35156780]; CHURC1 (BioGRID) [PMID 33961781]; CUL2 (BioGRID) [PMID 28675297]; CYLD (BioGRID) [PMID 27591049].
MTMR14 interacts with DCAF13 (BioGRID) [PMID 37689310]; DIABLO (BioGRID) [PMID 27432908]; DNM1L (BioGRID) [PMID 33961781]; DOK2 (IntAct/BioGRID) [PMID 31980649]; DUSP7 (BioGRID) [PMID 27432908]; EGLN3 (IntAct/BioGRID) [PMID 26972000]; ELK4 (IntAct/BioGRID) [PMID 31980649]; ENO3 (IntAct/BioGRID) [PMID 23414517]; EPHA1 (IntAct/BioGRID) [PMID 28065597]; EPHA7 (IntAct/BioGRID) [PMID 28065597]; EPHB2 (IntAct/BioGRID) [PMID 28065597]; EYA4 (BioGRID) [PMID 28675297]; FAM90A1 (IntAct/BioGRID) [PMID 26186194, 28514442, 33961781]; FARSB (BioGRID) [PMID 28675297]; FAS (BioGRID) [PMID 34917906]; FLAD1 (BioGRID) [PMID 28675297]; FN3K (BioGRID) [PMID 28675297]; FN3KRP (BioGRID) [PMID 28675297]; GABARAP (IntAct/BioGRID) [PMID 25659891, 27880917]; GMPPA (BioGRID) [PMID 27432908]; GNB1L (BioGRID) [PMID 27432908]; GPX1 (BioGRID) [PMID 28675297]; GPX4 (BioGRID) [PMID 28675297]; HSCB (IntAct/BioGRID) [PMID 28380382]; HSD17B12 (IntAct/BioGRID) [PMID 27880917].
MTMR14 interacts with IDE (IntAct/BioGRID) [PMID 27432908, 27880917]; LATS1 (BioGRID) [PMID 35941108]; LTK (IntAct/BioGRID) [PMID 28065597]; MAP1LC3B (IntAct/BioGRID) [PMID 19590496, 31006538]; MAPK1 (BioGRID) [PMID 28675297]; MAPK1IP1L (BioGRID) [PMID 27432908]; MAPT (IntAct) [PMID 35063084]; MIA3 (BioGRID) [PMID 26186194]; MTA2 (IntAct/BioGRID) [PMID 31980649]; NPPC (BioGRID) [PMID 27432908]; OSGEP (BioGRID) [PMID 28675297]; PADI2 (BioGRID) [PMID 28675297]; PAICS (BioGRID) [PMID 28675297]; PDIA6 (BioGRID) [PMID 27432908]; PDP1 (IntAct/BioGRID) [PMID 28514442]; PEBP1 (IntAct/BioGRID) [PMID 31980649]; PLEKHG3 (BioGRID) [PMID 32203420]; PLK1 (IntAct/BioGRID) [PMID 27432908, 27880917]; PLS1 (IntAct/BioGRID) [PMID 28514442]; POSTN (IntAct/BioGRID) [PMID 27880917]; PPIA (BioGRID) [PMID 27432908]; PPP1R9B (BioGRID) [PMID 34591612]; PPP2R1A (BioGRID) [PMID 28675297]; PRKAA1 (BioGRID) [PMID 28675297]; PRKD1 (IntAct/BioGRID) [PMID 31980649].
MTMR14 interacts with PRKN (BioGRID) [PMID 35256949]; PRMT1 (BioGRID) [PMID 28675297, 34728620]; PTCH1 (BioGRID) [PMID 26885983]; PTPRR (IntAct/BioGRID) [PMID 31980649]; PYCR3 (BioGRID) [PMID 27432908, 28675297]; RAB10 (IntAct/BioGRID) [PMID 25659891, 27880917]; RAB33B (IntAct) [PMID 19590496]; RAB5A (IntAct/BioGRID) [PMID 31980649]; RASA1 (IntAct/BioGRID) [PMID 31980649]; SCCPDH (IntAct/BioGRID) [PMID 25659891, 27880917]; SCO2 (BioGRID) [PMID 27432908, 28675297]; SDHA (BioGRID) [PMID 28675297]; SDHB (BioGRID) [PMID 28675297]; SEH1L (BioGRID) [PMID 27432908, 28675297]; SFXN4 (BioGRID) [PMID 27432908]; SHC1 (IntAct/BioGRID) [PMID 31980649]; SMAD4 (BioGRID) [PMID 31932471]; SOAT1 (BioGRID) [PMID 27432908]; SPANXN4 (BioGRID) [PMID 33961781]; STIP1 (BioGRID) [PMID 28675297]; TIE1 (IntAct/BioGRID) [PMID 28065597]; TMPO (IntAct/BioGRID) [PMID 25659891, 27880917]; TOP3B (BioGRID) [PMID 35748872]; TP53 (IntAct/BioGRID) [PMID 34591612]; TP53BP2 (IntAct/BioGRID) [PMID 25416956, 25910212].
MTMR14 interacts with TRAF2 (BioGRID) [PMID 27432908]; TRIM67 (BioGRID) [PMID 36215168]; UBE2O (BioGRID) [PMID 36273042]; UBQLN2 (BioGRID) [PMID 33277362]; UFL1 (BioGRID) [PMID 32807901]; UGGT1 (BioGRID) [PMID 28675297]; USP47 (BioGRID) [PMID 28675297]; VAPA (BioGRID) [PMID 28675297]; VCP (BioGRID) [PMID 29540532]; WARS1 (BioGRID) [PMID 28675297]; WDR54 (IntAct/BioGRID) [PMID 28514442]; XPO1 (BioGRID) [PMID 26673895].